Organism: Mus musculus
Source: Alliance of Genome Resources curated wild-type expression (part 6 of 6)
Aspect: anatomical structure
Further genes annotated only to more specific terms: 326

Genes expressed here, continued:
- Sin3b: (TS23, RNA in situ) PMID:16602821
- Sirpa: (TS23, RNA in situ) PMID:16602821
- Sirt1: (TS26, immunohistochemistry) PMID:34473715; (TS28, immunohistochemistry) PMID:34473715; 1 more
- Sirt6: (TS23, RNA in situ) PMID:16602821
- Sirt7: (TS23, RNA in situ) PMID:16602821
- Six2: (TS22, RNA in situ) PMID:14681479
- Six3: (TS23, RNA in situ) PMID:16602821
- Six5: (TS22, RNA in situ) PMID:14681479
- Skil: (TS23, RNA in situ) PMID:16602821
- Sla: (TS22, RNA in situ) PMID:14681479; (TS22, RNA in situ) PMID:17953485
- Slc12a5: (TS26, RT-PCR) PMID:30995482; (TS23, RNA in situ) PMID:16602821
- Slc12a9: (TS22, RNA in situ) PMID:14681479
- Slc13a2: (TS22, RNA in situ) PMID:14681479
- Slc13a3: (TS23, RNA in situ) PMID:16602821
- Slc15a2: (TS22, RNA in situ) PMID:14681479
- Slc16a1: (TS22, RNA in situ) PMID:14681479
- Slc16a14: (TS22, RNA in situ) PMID:14681479
- Slc16a2: (TS23, RT-PCR) PMID:21264952; (TS27, RT-PCR) PMID:21264952; 6 more
- Slc16a3: (TS23, RNA in situ) PMID:16602821
- Slc16a6: (TS23, RNA in situ) PMID:16602821
- Slc17a6 (solute carrier family 17 (sodium-dependent inorganic phosphate cotransporter), member 6): (TS25, RNA in situ) PMID:40939884
- Slc19a1: (TS22, RNA in situ) PMID:14681479
- Slc1a1: (TS23, RNA in situ) PMID:16602821; (TS22, RNA in situ) PMID:14681479
- Slc1a5: (TS22, RNA in situ) PMID:14681479
- Slc1a6 (solute carrier family 1 (high affinity aspartate/glutamate transporter), member 6): (TS23, RNA in situ) PMID:16602821
- Slc20a1: (TS22, RNA in situ) PMID:14681479
- Slc22a13 (solute carrier family 22 (organic cation transporter), member 13): (TS22, RNA in situ) PMID:14681479
- Slc22a17 (solute carrier family 22 (organic cation transporter), member 17): (TS22, RNA in situ) PMID:14681479; (TS23, RNA in situ) PMID:16602821
- Slc23a2: (TS23, RNA in situ) PMID:16602821
- Slc25a22: (TS22, RNA in situ) PMID:14681479
- Slc25a27: (TS28, western) PMID:19646951; (TS22, western) PMID:19646951; 3 more
- Slc25a3: (TS22, RNA in situ) PMID:14681479
- Slc27a1: (TS22, RNA in situ) PMID:14681479
- Slc29a1: (TS23, RNA in situ) PMID:16602821
- Slc2a12: (TS22, RNA in situ) PMID:14681479
- Slc2a3: (TS23, RNA in situ) PMID:16602821
- Slc2a5: (TS23, RNA in situ) PMID:16602821
- Slc30a1: (TS22, RNA in situ) PMID:14681479
- Slc30a10: (TS23, RNA in situ) PMID:16602821
- Slc30a3: (TS28, RNA in situ) PMID:12401442
- Slc31a1: (TS22, RNA in situ) PMID:14681479
- Slc32a1: (TS25, RNA in situ) PMID:40939884; (TS23, RNA in situ) PMID:16602821; 1 more
- Slc35b4: (TS22, RNA in situ) PMID:14681479
- Slc35e4: (TS22, RNA in situ) PMID:14681479
- Slc35h1: (TS23, RNA in situ) PMID:16602821
- Slc38a10 (solute carrier family 38, member 10): (TS22, RNA in situ) PMID:14681479
- Slc39a1: (TS22, RNA in situ) PMID:14681479
- Slc39a3 (solute carrier family 39 (zinc transporter), member 3): (TS22, RNA in situ) PMID:14681479
- Slc41a3: (TS22, RNA in situ) PMID:14681479
- Slc43a3: (TS23, RNA in situ) PMID:16602821
- Slc45a3 (solute carrier family 45, member 3): (TS22, RNA in situ) PMID:14681479
- Slc45a4: (TS23, RNA in situ) PMID:16602821
- Slc4a8: (TS22, RNA in situ) PMID:14681479
- Slc5a3: (TS22, RNA in situ) PMID:14681479
- Slc67a1: (TS22, RNA in situ) PMID:14681479
- Slc6a1: (TS22, RNA in situ) PMID:17953485; (TS22, RNA in situ) PMID:14681479
- Slc6a17: (TS22, RNA in situ) PMID:14681479
- Slc6a4: (TS28, immunohistochemistry) PMID:21216843; (TS23, RNA in situ) PMID:16602821
- Slc6a8: (TS22, RNA in situ) PMID:14681479
- Slc7a14: (TS23, RNA in situ) PMID:16602821
- Slc7a4: (TS22, RNA in situ) PMID:14681479
- Slc7a5 (solute carrier family 7 (cationic amino acid transporter, y+ system), member 5): (TS28, western) PMID:21264952; (TS23, western) PMID:21264952; 2 more
- Slc7a8: (TS27, RT-PCR) PMID:21264952; (TS27, western) PMID:21264952; 6 more
- Slc8a1 (solute carrier family 8 (sodium/calcium exchanger), member 1): (TS22, RNA in situ) PMID:14681479
- Slc9a1: (TS22, RNA in situ) PMID:14681479
- Slc9a8: (TS22, RNA in situ) PMID:14681479
- Slco1c1: (TS23, RNA in situ) PMID:16602821
- Slco4c1: (TS22, RNA in situ) PMID:14681479
- Slit1 (slit guidance ligand 1): (TS22, RNA in situ) PMID:33760820
- Slit2: (TS22, RNA in situ) PMID:34321999; (TS22, RNA in situ) PMID:14681479
- Slitrk2: (TS23, RNA in situ) PMID:16602821
- Smad1: (TS22, RNA in situ) PMID:14681479
- Smad5: (TS22, RNA in situ) PMID:14681479
- Smad6: (TS23, RNA in situ) PMID:16602821
- Smarca1: (TS21, RNA in situ) PMID:11359880; (TS23, RNA in situ) PMID:16602821
- Smarca4: (TS22, RNA in situ) PMID:14681479; (TS22, RNA in situ) PMID:30186101; 1 more
- Smarca5: (TS21, RNA in situ) PMID:11359880; (TS22, RNA in situ) PMID:30186101; 1 more
- Smarcad1 (SNF2 related chromatin remodeling ATPase with DExD box 1): (TS22, RNA in situ) PMID:34321999
- Smarcc1: (TS24, western) PMID:35020876
- Smarcc2: (TS24, western) PMID:35020876
- Smarce1: (TS24, western) PMID:35020876
- Smc1a: (TS22, RNA in situ) PMID:14681479
- Smc2: (TS22, RNA in situ) PMID:14681479
- Smc3: (TS22, RNA in situ) PMID:14681479
- Smc4: (TS22, RNA in situ) PMID:14681479
- Smim11: (TS22, RNA in situ) PMID:14681479
- Smo: (TS23, RNA in situ) PMID:16602821
- Smpd1: (TS22, RNA in situ) PMID:14681479
- Smpd2 (sphingomyelin phosphodiesterase 2, neutral): (TS22, RNA in situ) PMID:14681479
- Smpd3 (sphingomyelin phosphodiesterase 3, neutral): (TS22, RNA in situ) PMID:14681479
- Smpd4: (TS22, RNA in situ) PMID:14681479
- Smu1: (TS23, RNA in situ) PMID:16602821
- Snap25: (TS23, RNA in situ) PMID:16602821; (TS26, RT-PCR) PMID:30995482; 1 more
- Snap91: (TS23, RNA in situ) PMID:16602821; (TS26, RT-PCR) PMID:30995482
- Snca: (TS23, RNA in situ) PMID:16602821
- Sncb (synuclein, beta): (TS23, RNA in situ) PMID:16602821; (TS22, RNA in situ) PMID:33760820
- Sncg: (TS23, RNA in situ) PMID:16602821
- Snhg1: (TS23, RNA in situ) PMID:16602821
- Snhg8: (TS22, RNA in situ) PMID:14681479
- Snrk: (TS23, RNA in situ) PMID:16602821
- Snrpe: (TS23, RNA in situ) PMID:16602821
- Snw1: (TS22, RNA in situ) PMID:14681479
- Snx2: (TS26, RT-PCR) PMID:30995482
- Snx5: (TS23, RNA in situ) PMID:16602821
- Socs2: (TS20, RNA in situ) PMID:10867663
- Sod1 (superoxide dismutase 1, soluble): (TS22, RNA in situ) PMID:14681479; (TS23, RNA in situ) PMID:16602821
- Sod2: (TS22, RNA in situ) PMID:14681479
- Son: (TS22, RNA in situ) PMID:14681479
- Sorbs1: (TS23, RNA in situ) PMID:16602821
- Sort1 (sortilin 1): (TS23, RNA in situ) PMID:16602821
- Sos1: (TS23, RNA in situ) PMID:16602821
- Sostdc1: (TS23, RNA in situ) PMID:16602821
- Sowaha: (TS22, RT-PCR) PMID:18799682
- Sox1: (TS22, RNA in situ) PMID:14681479
- Sox11: (TS20, RNA in situ) PMID:22687574; (TS23, RNA in situ) PMID:16602821; 1 more
- Sox17 (SRY (sex determining region Y)-box 17): (TS23, RNA in situ) PMID:16602821
- Sox2 (SRY (sex determining region Y)-box 2): (TS24, immunohistochemistry) PMID:24553933; (TS27, immunohistochemistry) PMID:27142930; 2 more
- Sox3: (TS22, RNA in situ) PMID:14681479; (TS23, RNA in situ) PMID:25191221
- Sox4: (TS22, RNA in situ) PMID:14681479
- Sox5: (TS21, RNA in situ) PMID:28864883; (TS23, RNA in situ) PMID:28864883; 3 more
- Sox6: (TS21, RNA in situ) PMID:22735158
- Sox9: (TS23, RNA in situ) PMID:16602821; (TS22, RNA in situ) PMID:14681479
- Sp8: (TS20, RNA in situ) PMID:23307639; (TS20, RNA in situ) PMID:29599703; 2 more
- Spag5: (TS22, RNA in situ) PMID:14681479
- Spag9: (TS26, RT-PCR) PMID:30995482; (TS23, RNA in situ) PMID:16602821
- Sparcl1: (TS23, RNA in situ) PMID:16602821
- Spast: (TS22, RNA in situ) PMID:14681479
- Spata2: (TS23, RNA in situ) PMID:16602821
- Spcs2: (TS22, RNA in situ) PMID:14681479
- Spdef: (TS22, RNA in situ) PMID:14681479
- Sphk2: (TS22, RNA in situ) PMID:14681479
- Spi1: (TS22, RNA in situ) PMID:14681479
- Spock3 (sparc/osteonectin, cwcv and kazal-like domains proteoglycan 3): (TS23, RNA in situ) PMID:16602821; (TS28, RNA in situ) PMID:25138526
- Sppl3: (TS23, RNA in situ) PMID:16602821
- Spr: (TS22, RNA in situ) PMID:14681479
- Sprr2a1: (TS23, RNA in situ) PMID:16602821
- Sptlc2: (TS22, RNA in situ) PMID:14681479
- Srebf1: (TS22, RNA in situ) PMID:14681479
- Srgap2: (TS23, RNA in situ) PMID:16602821
- Srgap3: (TS22, RNA in situ) PMID:14681479; (TS23, RNA in situ) PMID:16602821
- Srm: (TS22, RNA in situ) PMID:14681479
- Srpk1: (TS22, RNA in situ) PMID:14681479
- Srrm1: (TS23, RNA in situ) PMID:16602821
- Srrm3 (serine/arginine repetitive matrix 3): (TS27, knock-in reporter) PMID:30995482; (TS24, RT-PCR) PMID:30995482
- Srrm4: (TS26, RT-PCR) PMID:30995482
- Srsf1: (TS23, RNA in situ) PMID:16602821
- Ssbp3: (TS23, RNA in situ) PMID:16602821
- Ssr1: (TS26, RT-PCR) PMID:30995482
- Ssrp1: (TS23, RNA in situ) PMID:25191221
- Sst: (TS22, RNA in situ) PMID:14681479; (TS22, RNA in situ) PMID:17953485
- Sstr1: (TS23, RNA in situ) PMID:16602821
- Sstr2: (TS23, RNA in situ) PMID:16602821
- Sstr4: (TS23, RNA in situ) PMID:16602821
- St3gal1: (TS22, RNA in situ) PMID:14681479
- St6gal1: (TS22, RNA in situ) PMID:14681479
- St6galnac4: (TS22, RNA in situ) PMID:14681479
- St6galnac5: (TS22, RNA in situ) PMID:14681479
- St8sia1: (TS22, RNA in situ) PMID:14681479
- St8sia2: (TS23, RNA in situ) PMID:16602821; (TS27, RNA in situ) PMID:9231707; 2 more
- St8sia4: (TS27, northern) PMID:9231707
- Stag1: (TS22, RNA in situ) PMID:14681479
- Stag2: (TS22, RNA in situ) PMID:14681479
- Stard3: (TS22, RNA in situ) PMID:14681479
- Stat3: (TS22, immunohistochemistry) PMID:15366002
- Stat5a (signal transducer and activator of transcription 5A): (TS23, RNA in situ) PMID:16602821
- Stau1: (TS23, RNA in situ) PMID:16602821
- Stau2 (staufen double-stranded RNA binding protein 2): (TS23, RNA in situ) PMID:16602821
- Steap1: (TS23, RNA in situ) PMID:16602821
- Stil: (TS22, RNA in situ) PMID:14681479
- Stip1: (TS24, immunohistochemistry) PMID:19760599
- Stk25: (TS22, RNA in situ) PMID:14681479
- Stmn3: (TS22, RNA in situ) PMID:14681479
- Stmn4: (TS22, RNA in situ) PMID:14681479
- Stra6: (TS23, RNA in situ) PMID:16602821
- Stradb: (TS23, RNA in situ) PMID:16602821
- Strn: (TS23, RNA in situ) PMID:16602821
- Stx12: (TS28, immunohistochemistry) PMID:12172780
- Stx1a: (TS26, RT-PCR) PMID:30995482
- Stx3: (TS23, RNA in situ) PMID:16602821
- Stx4a: (TS23, RNA in situ) PMID:16602821
- Stxbp1: (TS20, RT-PCR) PMID:33627187
- Sucla2: (TS22, RNA in situ) PMID:14681479; (TS22, RNA in situ) PMID:17626619
- Suclg1: (TS22, RNA in situ) PMID:14681479; (TS22, RNA in situ) PMID:17626619
- Suclg2: (TS22, RNA in situ) PMID:14681479; (TS22, RNA in situ) PMID:17626619
- Sufu: (TS23, RNA in situ) PMID:16602821
- Sult2b1: (TS22, RNA in situ) PMID:14681479
- Suox: (TS22, RNA in situ) PMID:14681479
- Supt16: (TS22, RNA in situ) PMID:14681479
- Supv3l1: (TS28, knock-in reporter) PMID:19937380
- Suv39h1: (TS23, RNA in situ) PMID:16602821; (TS22, RNA in situ) PMID:14681479
- Suv39h2: (TS22, RNA in situ) PMID:14681479
- Sv2a: (TS22, RNA in situ) PMID:14681479
- Sv2b: (TS22, RNA in situ) PMID:14681479
- Svet1: (TS27, RNA in situ) PMID:11493521; (TS21, RNA in situ) PMID:11493521; 1 more
- Svop: (TS22, RNA in situ) PMID:14681479
- Syn2: (TS23, RNA in situ) PMID:16602821
- Syncrip: (TS22, RNA in situ) PMID:14681479
- Syne2: (TS22, RNA in situ) PMID:14681479
- Syngap1 (synaptic Ras GTPase activating protein 1 homolog (rat)): (TS28, RT-PCR) PMID:36917980; (TS27, RT-PCR) PMID:36917980; 1 more
- Syngr3: (TS23, RNA in situ) PMID:16602821
- Synj1: (TS22, RNA in situ) PMID:14681479; (TS26, RT-PCR) PMID:30995482
- Syp: (TS23, RNA in situ) PMID:16602821; (TS28, western) PMID:23897647
- Sypl1: (TS26, RT-PCR) PMID:30995482
- Syt1: (TS22, RNA in situ) PMID:14681479
- Syt11: (TS22, RNA in situ) PMID:14681479
- Syt13: (TS22, RNA in situ) PMID:14681479
- Syt2: (TS22, RNA in situ) PMID:14681479
- Syt3: (TS22, RNA in situ) PMID:14681479
- Syt4: (TS22, RNA in situ) PMID:14681479
- Syt5: (TS22, RNA in situ) PMID:14681479
- Syt6: (TS22, RNA in situ) PMID:14681479; (TS22, RNA in situ) PMID:17953485
- Syt7: (TS22, RNA in situ) PMID:14681479
- Tab2: (TS22, RNA in situ) PMID:14681479
- Taf1d: (TS22, RNA in situ) PMID:14681479
- Taf3: (TS22, RNA in situ) PMID:14681479
- Tafa1: (TS28, knock-in reporter) PMID:32123192; (TS22, knock-in reporter) PMID:32123192; 1 more
- Tagln3: (TS23, RNA in situ) PMID:16602821
- Taldo1: (TS22, RNA in situ) PMID:14681479
- Tanc2: (TS26, RT-PCR) PMID:30995482
- Tardbp: (TS28, knock-in reporter) PMID:20040602
- Tars1: (TS22, RNA in situ) PMID:14681479
- Tars3: (TS22, RNA in situ) PMID:14681479
- Tbata (thymus, brain and testes associated): (TS23, RNA in situ) PMID:16602821
- Tbc1d17: (TS23, RNA in situ) PMID:16602821
- Tbk1: (TS22, RNA in situ) PMID:14681479
- Tbr1: (TS21, immunohistochemistry) PMID:28414797; (TS21, immunohistochemistry) PMID:32404061; 24 more
- Tbx3: (TS23, RNA in situ) PMID:16602821
- Tceanc2: (TS23, RNA in situ) PMID:16602821
- Tcf12: (TS22, RNA in situ) PMID:14681479
- Tcf4: (TS22, RNA in situ) PMID:14681479; (TS23, RNA in situ) PMID:21267068
- Tcf7: (TS23, RNA in situ) PMID:21267068; (TS22, RNA in situ) PMID:14681479
- Tcf7l1: (TS23, RNA in situ) PMID:21267068; (TS22, RNA in situ) PMID:14681479
- Tcf7l2: (TS22, RNA in situ) PMID:14681479; (TS22, RNA in situ) PMID:17953485
- Tctn2: (TS23, RNA in situ) PMID:16602821
- Tead2: (TS23, RNA in situ) PMID:25191221
- Tec: (TS23, RNA in situ) PMID:16602821
- Tecr: (TS22, RNA in situ) PMID:14681479
- Tek: (TS23, RNA in situ) PMID:16602821
- Tenm1: (TS22, RNA in situ) PMID:14681479; (TS23, RNA in situ) PMID:16919471; 1 more
- Tenm2: (TS23, RNA in situ) PMID:16919471; (TS22, RNA in situ) PMID:14681479; 2 more
- Tenm3: (TS23, RNA in situ) PMID:16919471; (TS26, RNA in situ) PMID:16919471; 1 more
- Tenm4: (TS26, RNA in situ) PMID:16919471
- Tesk2: (TS22, RNA in situ) PMID:14681479
- Tfap2c: (TS23, RNA in situ) PMID:34170322
- Tfap2d: (TS20, RNA in situ) PMID:14572467
- Tfpi: (TS23, RNA in situ) PMID:16602821
- Tgds: (TS22, RNA in situ) PMID:14681479
- Tgfb2: (TS23, RNA in situ) PMID:16602821
- Tgfbi: (TS23, RNA in situ) PMID:16602821
- Tgfbr1: (TS22, RNA in situ) PMID:14681479
- Tgif2 (TGFB-induced factor homeobox 2): (TS23, RNA in situ) PMID:25191221; (TS22, RNA in situ) PMID:14681479
- Tgm3: (TS22, RNA in situ) PMID:14681479
- Tgtp1: (TS22, RNA in situ) PMID:14681479
- Tgtp2: (TS22, RNA in situ) PMID:14681479
- Th: (TS23, RNA in situ) PMID:16602821; (TS26, immunohistochemistry) PMID:41630050
- Thap6: (TS23, RNA in situ) PMID:16602821
- Thnsl1: (TS23, RNA in situ) PMID:16602821
- Thoc2l: (TS23, RNA in situ) PMID:16602821
- Thra: (TS22, RNA in situ) PMID:14681479
- Thrsp: (TS23, RNA in situ) PMID:16602821
- Thsd7a: (TS23, RNA in situ) PMID:16602821
- Thtpa (thiamine triphosphatase): (TS22, RNA in situ) PMID:14681479
- Timp1: (TS25, RT-PCR) PMID:19092727; (TS28, RT-PCR) PMID:19092727; 2 more
- Timp2: (TS28, RT-PCR) PMID:19092727; (TS28, RNA in situ) PMID:9285822; 3 more
- Tjp1: (TS20, immunohistochemistry) PMID:23863479; (TS22, immunohistochemistry) PMID:21947081
- Tkt: (TS22, RNA in situ) PMID:14681479
- Tle1: (TS21, RNA in situ) PMID:22735158; (TS22, RNA in situ) PMID:14681479
- Tle3 (transducin-like enhancer of split 3): (TS21, RNA in situ) PMID:22735158; (TS22, RNA in situ) PMID:14681479
- Tle4: (TS23, immunohistochemistry) PMID:25556833; (TS24, immunohistochemistry) PMID:25556833; 3 more
- Tle5: (TS23, RNA in situ) PMID:21267068; (TS22, RNA in situ) PMID:14681479
- Tlr2: (TS23, RNA in situ) PMID:16602821
- Tlr7 (toll-like receptor 7): (TS28, RNA in situ) PMID:22666391; (TS27, immunohistochemistry) PMID:22666391; 4 more
- Tlr9: (TS28, immunohistochemistry) PMID:22666391; (TS24, RNA in situ) PMID:22666391; 2 more
- Tlx2 (T cell leukemia, homeobox 2): (TS22, RNA in situ) PMID:14681479
- Tlx3: (TS23, RNA in situ) PMID:16602821
- Tm4sf20 (transmembrane 4 L six family member 20): (TS23, RNA in situ) PMID:16602821
- Tm9sf4 (transmembrane 9 superfamily member 4): (TS23, RNA in situ) PMID:16602821
- Tmed4 (transmembrane p24 trafficking protein 4): (TS23, RNA in situ) PMID:16602821
- Tmeff1: (TS22, RNA in situ) PMID:14681479
- Tmem109: (TS23, RNA in situ) PMID:16602821
- Tmem131l (transmembrane 131 like): (TS22, RNA in situ) PMID:14681479; (TS22, RNA in situ) PMID:17953485
- Tmem176b: (TS22, RNA in situ) PMID:14681479
- Tmem33: (TS23, RNA in situ) PMID:16602821
- Tmem50b: (TS22, RNA in situ) PMID:14681479
- Tmem9: (TS23, RNA in situ) PMID:16602821
- Tmod3 (tropomodulin 3): (TS22, RNA in situ) PMID:14681479
- Tmpo: (TS22, RNA in situ) PMID:14681479
- Tmsb15l: (TS22, RNA in situ) PMID:34321999
- Tnc: (TS23, RNA in situ) PMID:16602821
- Tnfsf10: (TS23, RNA in situ) PMID:16602821
- Tnk2: (TS22, RNA in situ) PMID:16750431; (TS23, RNA in situ) PMID:16602821
- Tnmd: (TS25, RNA in situ) PMID:11357195
- Tnni3: (TS22, RNA in situ) PMID:14681479
- Tnrc6a (trinucleotide repeat containing 6a): (TS22, RNA in situ) PMID:14681479
- Tomm70a: (TS22, RNA in situ) PMID:14681479
- Top2a: (TS22, RNA in situ) PMID:14681479
- Top2b: (TS23, RNA in situ) PMID:16602821
- Tph1: (TS23, RNA in situ) PMID:16602821
- Tph2: (TS23, RNA in situ) PMID:16602821
- Tpi1: (TS22, RNA in situ) PMID:17626619; (TS22, RNA in situ) PMID:14681479
- Tpp1: (TS23, RNA in situ) PMID:16602821
- Traf4: (TS22, RNA in situ) PMID:14681479
- Trappc10: (TS22, RNA in situ) PMID:14681479
- Trhr: (TS22, RNA in situ) PMID:14681479
- Trib1: (TS23, RNA in situ) PMID:16602821
- Trib2: (TS23, RNA in situ) PMID:16602821
- Trib3: (TS23, RNA in situ) PMID:16602821
- Trim2: (TS23, RNA in situ) PMID:16602821
- Trim21: (TS23, RNA in situ) PMID:16602821
- Trim25: (TS22, RNA in situ) PMID:14681479
- Trim28: (TS23, RNA in situ) PMID:16602821
- Trim44: (TS23, RNA in situ) PMID:16602821
- Trim5 (tripartite motif-containing 5): (TS23, RNA in situ) PMID:16602821
- Trim9: (TS23, RNA in situ) PMID:16602821; (TS22, RNA in situ) PMID:17953485; 1 more
- Trio: (TS20, RNA in situ) PMID:30177526; (TS22, RNA in situ) PMID:30177526; 1 more
- Trip13: (TS22, RNA in situ) PMID:14681479
- Trit1 (tRNA isopentenyltransferase 1): (TS22, RNA in situ) PMID:14681479
- Trmt9b: (TS23, RNA in situ) PMID:16602821
- Trp53: (TS23, RNA in situ) PMID:16602821
- Trp53bp1: (TS28, immunohistochemistry) PMID:26303202
- Trp53bp2: (TS22, RNA in situ) PMID:14681479
- Trp53inp1: (TS22, RNA in situ) PMID:14681479
- Trpm2: (TS22, RNA in situ) PMID:14681479
- Trpv1: (TS23, RNA in situ) PMID:16602821
- Trpv3: (TS23, RNA in situ) PMID:16602821
- Trpv4: (TS23, RNA in situ) PMID:16602821
- Trpv5: (TS23, RNA in situ) PMID:16602821
- Trpv6: (TS23, RNA in situ) PMID:16602821
- Tsc1: (TS23, RNA in situ) PMID:16602821
- Tsc2: (TS23, RNA in situ) PMID:16602821
- Tsc22d1: (TS22, RNA in situ) PMID:14681479
- Tspan14: (TS23, RNA in situ) PMID:16602821
- Tspan5: (TS24, RNA in situ) PMID:11472858; (TS27, RNA in situ) PMID:11472858; 2 more
- Tspan7: (TS23, RNA in situ) PMID:16602821
- Tspo: (TS23, RNA in situ) PMID:16602821
- Tspyl2 (TSPY-like 2): (TS23, RNA in situ) PMID:16602821
- Tst: (TS22, RNA in situ) PMID:14681479
- Ttc28: (TS23, RNA in situ) PMID:16602821
- Ttc3: (TS22, RNA in situ) PMID:14681479
- Ttr: (TS23, RNA in situ) PMID:16602821
- Ttyh1: (TS22, RNA in situ) PMID:14681479; (TS22, RNA in situ) PMID:17953485
- Tubb3: (TS24, immunohistochemistry) PMID:11152634; (TS23, immunohistochemistry) PMID:29088697; 15 more
- Tubb4a: (TS22, RNA in situ) PMID:14681479
- Tube1: (TS23, RNA in situ) PMID:16602821
- Tubg1: (TS22, immunohistochemistry) PMID:27562601
- Tubg2 (tubulin, gamma 2): (TS22, immunohistochemistry) PMID:27562601
- Tug1: (TS28, knock-in reporter) PMID:26034286
- Tusc3: (TS22, RNA in situ) PMID:14681479
- Twf1 (twinfilin actin binding protein 1): (TS22, RNA in situ) PMID:14681479
- Twist1: (TS23, RNA in situ) PMID:16602821
- Txndc12: (TS22, RNA in situ) PMID:14681479
- Txnip: (TS22, RNA in situ) PMID:14681479
- Txnrd1: (TS22, RNA in situ) PMID:14681479
- Tymp (thymidine phosphorylase): (TS23, RNA in situ) PMID:16602821
- Tyms: (TS22, RNA in situ) PMID:14681479
- Tyr: (TS23, RNA in situ) PMID:16602821
- Ube2g2: (TS22, RNA in situ) PMID:14681479
- Ube2k: (TS22, RNA in situ) PMID:14681479
- Ube3a: (TS23, RNA in situ) PMID:16602821
- Ube3b: (TS22, RNA in situ) PMID:14681479
- Ube3c: (TS22, RNA in situ) PMID:14681479
- Ube4b: (TS22, RNA in situ) PMID:14681479
- Ubn2 (ubinuclein 2): (TS23, RNA in situ) PMID:16602821
- Ubr4: (TS22, RNA in situ) PMID:14681479
- Uchl1: (TS22, RNA in situ) PMID:14681479; (TS23, RNA in situ) PMID:16602821
- Uck2: (TS22, RNA in situ) PMID:14681479
- Ucp2: (TS23, immunohistochemistry) PMID:28276603; (TS20, immunohistochemistry) PMID:28276603
- Ugdh: (TS22, RNA in situ) PMID:14681479
- Ulk1: (TS23, RNA in situ) PMID:16602821
- Ulk2: (TS22, RNA in situ) PMID:14681479
- Umad1 (UMAP1-MVP12 associated (UMA) domain containing 1): (TS23, RNA in situ) PMID:16602821
- Unc13b: (TS23, RNA in situ) PMID:16602821
- Unc5c: (TS23, RNA in situ) PMID:16602821
- Unc5cl: (TS23, RNA in situ) PMID:16602821
- Unc5d: (TS23, RNA in situ) PMID:21673655; (TS27, RNA in situ) PMID:21216843; 1 more
- Uncx: (TS22, RNA in situ) PMID:14681479; (TS23, RNA in situ) PMID:16602821
- Uqcr10: (TS22, RNA in situ) PMID:14681479
- Uqcrb (ubiquinol-cytochrome c reductase binding protein): (TS22, RNA in situ) PMID:14681479
- Uqcrc1: (TS22, RNA in situ) PMID:14681479
- Uqcrc2: (TS22, RNA in situ) PMID:14681479
- Uqcrh: (TS22, RNA in situ) PMID:14681479
- Urod: (TS22, RNA in situ) PMID:14681479
- Uros: (TS22, RNA in situ) PMID:14681479
- Uso1 (USO1 vesicle docking factor): (TS23, RNA in situ) PMID:16602821
- Usp14: (TS23, RNA in situ) PMID:16602821
- Usp16: (TS22, RNA in situ) PMID:14681479
- Usp27x: (TS23, RNA in situ) PMID:16602821
- Usp8 (ubiquitin specific peptidase 8): (TS20, immunohistochemistry) PMID:20633544; (TS22, immunohistochemistry) PMID:20633544
- Usp9x: (TS22, western) PMID:28341829
- Utngn1: (TS21, RT-PCR) PMID:23027973; (TS21, northern) PMID:23027973; 5 more
- Vamp2: (TS22, RNA in situ) PMID:14681479; (TS23, RNA in situ) PMID:16602821
- Vars1: (TS22, RNA in situ) PMID:14681479
- Vat1l: (TS23, RNA in situ) PMID:16602821
- Vcam1 (vascular cell adhesion molecule 1): (TS23, RNA in situ) PMID:16602821
- Vcan: (TS23, RNA in situ) PMID:16602821
- Vdac1: (TS23, RNA in situ) PMID:16602821
- Vdac2: (TS22, RNA in situ) PMID:14681479
- Vegfb: (TS23, RNA in situ) PMID:16602821
- Vim: (TS22, RNA in situ) PMID:14681479; (TS23, immunohistochemistry) PMID:25391964
- Vldlr: (TS26, immunohistochemistry) PMID:32913108; (TS26, RNA in situ) PMID:11859196; 1 more
- Vps13a: (TS23, RNA in situ) PMID:16602821
- Vps13c: (TS26, RT-PCR) PMID:30995482
- Vps26c: (TS22, RNA in situ) PMID:14681479
- Vps72: (TS23, RNA in situ) PMID:16602821
- Vsnl1: (TS23, RNA in situ) PMID:16602821
- Vsx2: (TS23, RNA in situ) PMID:16602821
- Wars1: (TS23, RNA in situ) PMID:16602821
- Wasf1: (TS28, RNA in situ) PMID:16723544
- Washc3: (TS23, RNA in situ) PMID:16602821
- Wdr12: (TS23, RNA in situ) PMID:16602821
- Wdr13: (TS23, RNA in situ) PMID:16602821
- Wdr35 (WD repeat domain 35): (TS26, RT-PCR) PMID:30995482
- Wdr46: (TS23, RNA in situ) PMID:16602821
- Wdr83: (TS27, immunohistochemistry) PMID:41381792
- Wfdc2: (TS23, RNA in situ) PMID:16602821
- Wfs1: (TS26, RNA in situ) PMID:24694561
- Wif1: (TS23, RNA in situ) PMID:21267068; (TS22, RNA in situ) PMID:14681479
- Wincr1: (TS21, RT-PCR) PMID:29209359
- Wiz: (TS23, RNA in situ) PMID:16602821
- Wnk1: (TS22, RNA in situ) PMID:14681479; (TS23, RNA in situ) PMID:16602821
- Wnk2: (TS22, RNA in situ) PMID:21733846
- Wnt1: (TS23, RNA in situ) PMID:16602821
- Wnt10b: (TS22, RNA in situ) PMID:14681479; (TS23, RNA in situ) PMID:21267068
- Wnt2b: (TS23, RNA in situ) PMID:21267068; (TS22, RNA in situ) PMID:14681479; 1 more
- Wnt3: (TS27, immunohistochemistry) PMID:33525513; (TS24, immunohistochemistry) PMID:33525513
- Wnt3a: (TS23, RNA in situ) PMID:16602821
- Wnt4: (TS23, RNA in situ) PMID:21267068; (TS22, RNA in situ) PMID:14681479
- Wnt5a (WNT family member 5A): (TS26, RT-PCR) PMID:22328498; (TS22, RT-PCR) PMID:22328498; 1 more
- Wnt5b: (TS23, RNA in situ) PMID:16602821
- Wnt6: (TS22, RNA in situ) PMID:14681479; (TS23, RNA in situ) PMID:21267068
- Wnt7a: (TS23, RNA in situ) PMID:21267068; (TS23, RNA in situ) PMID:16602821; 2 more
- Wnt7b: (TS22, RNA in situ) PMID:17953485; (TS22, RNA in situ) PMID:14681479; 1 more
- Wnt8a: (TS22, RNA in situ) PMID:14681479; (TS23, RNA in situ) PMID:21267068
- Wnt9b: (TS22, RNA in situ) PMID:14681479; (TS23, RNA in situ) PMID:21267068
- Wt1: (TS22, RNA in situ) PMID:14681479
- Xcr1: (TS23, RNA in situ) PMID:16602821
- Xpo1: (TS22, RNA in situ) PMID:14681479
- Xpo4: (TS23, RNA in situ) PMID:16602821
- Xylt2: (TS22, RNA in situ) PMID:14681479
- Yars1: (TS22, RNA in situ) PMID:14681479
- Yars2: (TS22, RNA in situ) PMID:14681479
- Ybx1: (TS21, immunohistochemistry) PMID:17082189; (TS21, RNA in situ) PMID:17082189
- Ywhae: (TS22, RNA in situ) PMID:14681479
- Ywhag: (TS23, RNA in situ) PMID:16602821; (TS22, RNA in situ) PMID:14681479
- Ywhah: (TS23, RNA in situ) PMID:16602821; (TS22, RNA in situ) PMID:14681479
- Ywhaz: (TS23, RNA in situ) PMID:16602821
- Yy1: (TS22, RT-PCR) PMID:19638226; (TS28, RT-PCR) PMID:19638226; 3 more
- Yy2: (TS22, RT-PCR) PMID:19638226; (TS26, RT-PCR) PMID:19638226; 3 more
- Zbtb16: (TS22, RNA in situ) PMID:14681479
- Zbtb18: (TS22, RNA in situ) PMID:14681479; (TS23, RNA in situ) PMID:16602821
- Zbtb20: (TS22, RNA in situ) PMID:17953485; (TS22, RNA in situ) PMID:14681479; 3 more
- Zbtb24: (TS22, RNA in situ) PMID:34321999
- Zcwpw1: (TS20, RT-PCR) PMID:33627187
- Zeb1: (TS23, RNA in situ) PMID:16602821
- Zeb2: (TS22, RNA in situ) PMID:14681479
- Zer1 (zyg-11 related, cell cycle regulator): (TS23, RNA in situ) PMID:16602821
- Zfand5: (TS22, RNA in situ) PMID:14681479
- Zfp207: (TS23, RNA in situ) PMID:16602821; (TS22, RT-PCR) PMID:35020876
- Zfp322a: (TS23, RNA in situ) PMID:16602821
- Zfp358: (TS22, RNA in situ) PMID:14681479
- Zfp385a: (TS23, RNA in situ) PMID:16602821
- Zfp423: (TS22, RNA in situ) PMID:14681479; (TS22, RNA in situ) PMID:17953485
- Zfp516 (zinc finger protein 516): (TS22, RNA in situ) PMID:14681479
- Zfp521: (TS23, RNA in situ) PMID:16602821
- Zfp558: (TS22, RNA in situ) PMID:14681479
- Zfp568: (TS23, RNA in situ) PMID:16602821
- Zfp62: (TS21, RNA in situ) PMID:8808410
- Zfp704: (TS23, RNA in situ) PMID:16602821
- Zfp758: (TS23, RNA in situ) PMID:16602821
- Zfp788: (TS22, RNA in situ) PMID:14681479
- Zfp945: (TS23, RNA in situ) PMID:16602821
- Zfp961: (TS23, RNA in situ) PMID:16602821
- Zfpm1: (TS22, RNA in situ) PMID:14681479
- Zfpm2: (TS23, RNA in situ) PMID:27321927; (TS28, immunohistochemistry) PMID:27321927; 1 more
- Zfyve19: (TS23, RNA in situ) PMID:16602821
- Zfyve9: (TS23, immunohistochemistry) PMID:27471254
- Zhx3: (TS22, RNA in situ) PMID:14681479
- Zic1: (TS23, RNA in situ) PMID:16602821
- Zic4: (TS23, RNA in situ) PMID:16602821
- Zmiz1: (TS24, RNA in situ) PMID:27321927
- Zmynd15: (TS23, RNA in situ) PMID:16602821
- Zscan22: (TS23, RNA in situ) PMID:16602821
- Zswim5 (zinc finger SWIM-type containing 5): (TS22, RT-PCR) PMID:18799682
- Zwint: (TS23, RNA in situ) PMID:16602821

Structure: neocortex
Identifier: EMAPA:32842
Parent terms: part of cerebral cortex; part of pallium
Child terms with annotated genes: neocortex layer (511); neocortex region (326); prelimbic area (11)
